Organism: Mus musculus
Source: Enrichr library MGI Mammalian Phenotype 2017
Set type: genes associated with a phenotype

Genes (36):
Hck Ier3 Fcgr2b Cebpb Rasa4 Cd44 Cd93 Sh3bp2 Abca1 Tgm2 Lyst Siglec1 Tnf Grk6 Lta Fasl Ptx3 Coro1a Lgals3 Cd36 Timd4 Mfge8 Mapkapk2 Ticam1 Muc5b
Anxa1 Clec4n Jmjd6 Trpv2 Clic4 Nckap1l Spic Pla2g5 Capg Marco Scarf1

Gene set: MP:0001798 impaired macrophage phagocytosis
